Set: Quinidine
Species: Homo sapiens
Database: Harmonizome dataset DrugBank Drug Targets
Description: A cinchona alkaloid consisting of cinchonine with the hydrogen at the 6-position of the quinoline ring substituted by methoxy. (Chemical Entities of Biological Interest Ontology, CHEBI_28593)
Link: http://www.drugbank.ca/drugs/DB00908
Set type: drug
Association: protein-drug associations by manual literature curation
Measurement: association by literature curation

Genes (19):
SLCO1A2 SLC22A5 SLC22A2 SLC22A1 KCNK6 ORM1 SLC22A8 KCNH2 ABCB11 KCNK1 SLC22A4 CYP2C8 ABCC2 CYP2E1 SCN5A SLCO1B1 CYP3A7 CYP2B6 CYP1A1
